Organism: Drosophila melanogaster
Source: Alliance of Genome Resources curated wild-type expression

Genes expressed here (170):
- Ac78C (Adenylyl cyclase 78C): (embryonic stage 14, RNA in situ); (embryonic stage 13, RNA in situ); 2 more
- Afg3l2: (embryonic stage 15, RNA in situ); (embryonic stage 14, RNA in situ); 2 more
- Ahcy: (embryonic stage 15, RNA in situ); (embryonic stage 14, RNA in situ); 2 more
- AMPdeam: (embryonic stage 14, RNA in situ); (embryonic stage 15, RNA in situ); 2 more
- AnxB11: (embryonic stage 16, RNA in situ); (embryonic stage 13, RNA in situ); 2 more
- ATP8A: (embryonic stage 13, RNA in situ); (embryonic stage 14, RNA in situ); 2 more
- ATPsynO: (embryonic stage 14, RNA in situ); (embryonic stage 15, RNA in situ); 2 more
- bond: (embryonic stage 15, RNA in situ); (embryonic stage 16, RNA in situ); 2 more
- CCT6: (embryonic stage 13, RNA in situ); (embryonic stage 15, RNA in situ); 2 more
- CG10171: (embryonic stage 16, RNA in situ); (embryonic stage 13, RNA in situ); 2 more
- CG10527: (embryonic stage 13, RNA in situ); (embryonic stage 14, RNA in situ); 2 more
- CG10657: (embryonic stage 15, RNA in situ); (embryonic stage 13, RNA in situ); 2 more
- CG10939: (embryonic stage 15, RNA in situ); (embryonic stage 13, RNA in situ); 2 more
- CG11147: (embryonic stage 15, RNA in situ); (embryonic stage 13, RNA in situ); 2 more
- CG11241: (embryonic stage 15, RNA in situ); (embryonic stage 14, RNA in situ); 2 more
- CG11444: (embryonic stage 13, RNA in situ); (embryonic stage 15, RNA in situ); 2 more
- CG11771: (embryonic stage 15, RNA in situ); (embryonic stage 13, RNA in situ); 2 more
- CG12268: (embryonic stage 16, RNA in situ); (embryonic stage 14, RNA in situ); 2 more
- CG12746: (embryonic stage 16, RNA in situ); (embryonic stage 15, RNA in situ); 2 more
- CG13082: (embryonic stage 13, RNA in situ); (embryonic stage 14, RNA in situ); 2 more
- CG13217: (embryonic stage 16, RNA in situ); (embryonic stage 13, RNA in situ); 2 more
- CG13284: (embryonic stage 16, RNA in situ); (embryonic stage 13, RNA in situ); 2 more
- CG13313: (embryonic stage 15, RNA in situ); (embryonic stage 13, RNA in situ); 2 more
- CG13551: (embryonic stage 14, RNA in situ); (embryonic stage 13, RNA in situ); 2 more
- CG13616: (embryonic stage 16, RNA in situ); (embryonic stage 15, RNA in situ); 2 more
- CG14419 (uncharacterized protein): (embryonic stage 15, RNA in situ); (embryonic stage 14, RNA in situ); 2 more
- CG14960: (embryonic stage 16, RNA in situ); (embryonic stage 14, RNA in situ); 2 more
- CG15097: (embryonic stage 13, RNA in situ); (embryonic stage 16, RNA in situ); 2 more
- CG15629: (embryonic stage 15, RNA in situ); (embryonic stage 13, RNA in situ); 2 more
- CG15861: (embryonic stage 15, RNA in situ); (embryonic stage 16, RNA in situ); 2 more
- CG16820: (embryonic stage 14, RNA in situ); (embryonic stage 15, RNA in situ); 2 more
- CG16959: (embryonic stage 13, RNA in situ); (embryonic stage 16, RNA in situ); 2 more
- CG17780: (embryonic stage 13, RNA in situ); (embryonic stage 16, RNA in situ); 2 more
- CG2157 (uncharacterized protein): (embryonic stage 16, RNA in situ); (embryonic stage 15, RNA in situ); 2 more
- CG30043: (embryonic stage 16, RNA in situ); (embryonic stage 13, RNA in situ); 2 more
- CG31344: (embryonic stage 14, RNA in situ); (embryonic stage 16, RNA in situ); 2 more
- CG31871: (embryonic stage 13, RNA in situ); (embryonic stage 14, RNA in situ); 2 more
- CG32564: (embryonic stage 14, RNA in situ); (embryonic stage 16, RNA in situ); 2 more
- CG33110 (uncharacterized protein): (embryonic stage 15, RNA in situ); (embryonic stage 16, RNA in situ); 2 more
- CG3328: (embryonic stage 16, RNA in situ); (embryonic stage 13, RNA in situ); 2 more
- CG3529: (embryonic stage 16, RNA in situ); (embryonic stage 14, RNA in situ); 2 more
- CG3604: (embryonic stage 14, RNA in situ); (embryonic stage 13, RNA in situ); 2 more
- CG42342: (embryonic stage 13, RNA in situ); (embryonic stage 14, RNA in situ); 2 more
- CG4267: (embryonic stage 15, RNA in situ); (embryonic stage 13, RNA in situ); 2 more
- CG43366: (embryonic stage 16, RNA in situ); (embryonic stage 15, RNA in situ); 2 more
- CG4440: (embryonic stage 14, RNA in situ); (embryonic stage 13, RNA in situ); 2 more
- CG4702: (embryonic stage 15, RNA in situ); (embryonic stage 14, RNA in situ); 2 more
- CG5087: (embryonic stage 14, RNA in situ); (embryonic stage 15, RNA in situ); 2 more
- CG5541: (embryonic stage 13, RNA in situ); (embryonic stage 14, RNA in situ); 2 more
- CG5928: (embryonic stage 15, RNA in situ); (embryonic stage 13, RNA in situ); 2 more
- CG6040: (embryonic stage 16, RNA in situ); (embryonic stage 14, RNA in situ); 2 more
- CG6125: (embryonic stage 15, RNA in situ); (embryonic stage 13, RNA in situ); 2 more
- CG6409 (uncharacterized protein): (embryonic stage 14, RNA in situ); (embryonic stage 13, RNA in situ); 2 more
- CG6847: (embryonic stage 14, RNA in situ); (embryonic stage 13, RNA in situ); 2 more
- CG7016 (uncharacterized protein): (embryonic stage 14, RNA in situ); (embryonic stage 13, RNA in situ); 2 more
- CG7179: (embryonic stage 13, RNA in situ); (embryonic stage 16, RNA in situ); 2 more
- CG7536: (embryonic stage 13, RNA in situ); (embryonic stage 16, RNA in situ); 2 more
- CG7720: (embryonic stage 15, RNA in situ); (embryonic stage 16, RNA in situ); 2 more
- CG7778: (embryonic stage 15, RNA in situ); (embryonic stage 14, RNA in situ); 2 more
- CG7841: (embryonic stage 15, RNA in situ); (embryonic stage 14, RNA in situ); 2 more
- CG7920: (embryonic stage 15, RNA in situ); (embryonic stage 14, RNA in situ); 2 more
- CG8468: (embryonic stage 14, RNA in situ); (embryonic stage 16, RNA in situ); 2 more
- CG8839: (embryonic stage 14, RNA in situ); (embryonic stage 15, RNA in situ); 2 more
- CG9427: (embryonic stage 15, RNA in situ); (embryonic stage 14, RNA in situ); 2 more
- CG9743: (embryonic stage 13, RNA in situ); (embryonic stage 15, RNA in situ); 2 more
- CG9747: (embryonic stage 15, RNA in situ); (embryonic stage 13, RNA in situ); 2 more
- chk: (embryonic stage 16, RNA in situ); (embryonic stage 14, RNA in situ); 2 more
- Cht2: (embryonic stage 16, RNA in situ); (embryonic stage 14, RNA in situ); 2 more
- ckn: (embryonic stage 14, RNA in situ); (embryonic stage 15, RNA in situ); 2 more
- COX5B: (embryonic stage 13, RNA in situ); (embryonic stage 15, RNA in situ); 2 more
- crb: (embryonic stage 16, immunohistochemistry) PMID:11784087
- Cyt-c-p: (embryonic stage 15, RNA in situ); (embryonic stage 13, RNA in situ); 2 more
- Cyt-c1: (embryonic stage 16, RNA in situ); (embryonic stage 13, RNA in situ); 2 more
- D: (embryonic stage 16, RNA in situ); (embryonic stage 15, RNA in situ); 2 more
- dac: (embryonic stage 16, RNA in situ); (embryonic stage 13, RNA in situ); 2 more
- dbo (diablo): (embryonic stage 14, RNA in situ); (embryonic stage 15, RNA in situ); 2 more
- Delta: (embryonic stage 13, RNA in situ); (embryonic stage 15, RNA in situ); 2 more
- Doc1: (embryonic stage 16, RNA in situ); (embryonic stage 15, RNA in situ); 2 more
- Doc3: (embryonic stage 14, RNA in situ); (embryonic stage 13, RNA in situ); 2 more
- dpy: (embryonic stage 16, RNA in situ); (embryonic stage 13, RNA in situ); 2 more
- Dys: (embryonic stage 15, RNA in situ); (embryonic stage 14, RNA in situ); 2 more
- dysf: (embryonic stage 16, RNA in situ); (embryonic stage 15, RNA in situ); 2 more
- ed: (embryonic stage 13, RNA in situ); (embryonic stage 16, RNA in situ); 2 more
- edl: (embryonic stage 15, RNA in situ); (embryonic stage 13, RNA in situ); 2 more
- eEF1delta: (embryonic stage 15, RNA in situ); (embryonic stage 13, RNA in situ); 2 more
- Efhc1.2: (embryonic stage 15, RNA in situ); (embryonic stage 14, RNA in situ); 2 more
- emp: (embryonic stage 14, RNA in situ); (embryonic stage 16, RNA in situ); 2 more
- en: (embryonic stage 15, RNA in situ); (embryonic stage 13, RNA in situ); 2 more
- Fdx2 (Ferredoxin 2): (embryonic stage 15, RNA in situ); (embryonic stage 13, RNA in situ); 2 more
- fkh: (embryonic stage 13, RNA in situ); (embryonic stage 14, RNA in situ); 2 more
- fng: (embryonic stage 16, RNA in situ); (embryonic stage 15, RNA in situ); 2 more
- Fur1 (Furin 1): (embryonic stage 13, RNA in situ); (embryonic stage 15, RNA in situ); 2 more
- GCS2alpha: (embryonic stage 15, RNA in situ); (embryonic stage 16, RNA in situ); 2 more
- Hibch: (embryonic stage 13, RNA in situ); (embryonic stage 15, RNA in situ); 2 more
- Hmgcr: (embryonic stage 15, RNA in situ); (embryonic stage 14, RNA in situ); 2 more
- Hsp60A (Heat shock protein 60A): (embryonic stage 13, RNA in situ); (embryonic stage 15, RNA in situ); 2 more
- IleRS: (embryonic stage 13, RNA in situ); (embryonic stage 14, RNA in situ); 2 more
- IM33: (embryonic stage 13, RNA in situ); (embryonic stage 14, RNA in situ); 2 more
- ImpL1 (Ecdysone-inducible gene L1): (embryonic stage 14, RNA in situ); (embryonic stage 13, RNA in situ); 2 more
- inaE: (embryonic stage 16, RNA in situ); (embryonic stage 14, RNA in situ); 2 more
- ine: (embryonic stage 15, RNA in situ); (embryonic stage 13, RNA in situ); 2 more
- Irk2: (embryonic stage 14, RNA in situ); (embryonic stage 15, RNA in situ); 2 more
- kek5 (kekkon 5): (embryonic stage 13, RNA in situ); (embryonic stage 15, RNA in situ); 2 more
- kmr: (embryonic stage 13, RNA in situ); (embryonic stage 16, RNA in situ); 2 more
- kni: (embryonic stage 14, RNA in situ) PMID:11118880; (embryonic stage 13, RNA in situ) PMID:11118880; 1 more
- knrl (knirps-like): (embryonic stage 14, RNA in situ) PMID:11118880; (embryonic stage 15, RNA in situ) PMID:11118880; 1 more
- La: (embryonic stage 16, RNA in situ); (embryonic stage 13, RNA in situ); 2 more
- laza: (embryonic stage 15, RNA in situ); (embryonic stage 13, RNA in situ); 2 more
- Lon: (embryonic stage 13, RNA in situ); (embryonic stage 15, RNA in situ); 2 more
- mEFTs (mitochondrial translation elongation factor Ts): (embryonic stage 14, RNA in situ); (embryonic stage 13, RNA in situ); 2 more
- mey: (embryonic stage 14, RNA in situ); (embryonic stage 13, RNA in situ); 2 more
- mfas: (embryonic stage 13, RNA in situ); (embryonic stage 15, RNA in situ); 2 more
- Moe: (embryonic stage 15, RNA in situ); (embryonic stage 14, RNA in situ); 2 more
- mRpL24 (mitochondrial ribosomal protein L24): (embryonic stage 16, RNA in situ); (embryonic stage 15, RNA in situ); 2 more
- mRpS30: (embryonic stage 16, RNA in situ); (embryonic stage 15, RNA in situ); 2 more
- Msr-110: (embryonic stage 14, RNA in situ); (embryonic stage 15, RNA in situ); 2 more
- Mtch: (embryonic stage 14, RNA in situ); (embryonic stage 16, RNA in situ); 2 more
- mthl9: (embryonic stage 14, RNA in situ); (embryonic stage 13, RNA in situ); 2 more
- Myc: (embryonic stage 13, RNA in situ); (embryonic stage 15, RNA in situ); 2 more
- mys: (embryonic stage 15, RNA in situ); (embryonic stage 13, RNA in situ); 2 more
- ND-PDSW: (embryonic stage 14, RNA in situ); (embryonic stage 13, RNA in situ); 2 more
- neo: (embryonic stage 14, RNA in situ); (embryonic stage 13, RNA in situ); 2 more
- Nha2: (embryonic stage 16, RNA in situ); (embryonic stage 13, RNA in situ); 2 more
- nmd: (embryonic stage 15, RNA in situ); (embryonic stage 16, RNA in situ); 2 more
- Osi14: (embryonic stage 15, RNA in situ); (embryonic stage 13, RNA in situ); 2 more
- OtopLb: (embryonic stage 14, RNA in situ); (embryonic stage 15, RNA in situ); 2 more
- otp: (embryonic stage 16, RNA in situ); (embryonic stage 14, RNA in situ) PMID:22252491; 5 more
- P32: (embryonic stage 15, RNA in situ); (embryonic stage 16, RNA in situ); 2 more
- pasi1: (embryonic stage 13, RNA in situ); (embryonic stage 14, RNA in situ); 2 more
- Pbgs: (embryonic stage 14, RNA in situ); (embryonic stage 16, RNA in situ); 2 more
- Pdk1: (embryonic stage 16, RNA in situ); (embryonic stage 15, RNA in situ); 2 more
- PGRP-LC: (embryonic stage 13, RNA in situ); (embryonic stage 14, RNA in situ); 2 more
- Pkg21D: (embryonic stage 15, RNA in situ); (embryonic stage 14, RNA in situ); 2 more
- PLCXD: (embryonic stage 13, RNA in situ); (embryonic stage 16, RNA in situ); 2 more
- Pld: (embryonic stage 16, RNA in situ); (embryonic stage 13, RNA in situ); 2 more
- Poxm: (embryonic stage 14, RNA in situ); (embryonic stage 16, RNA in situ); 2 more
- Prat: (embryonic stage 14, RNA in situ); (embryonic stage 13, RNA in situ); 2 more
- Prosalpha6: (embryonic stage 14, RNA in situ); (embryonic stage 16, RNA in situ); 2 more
- ps: (embryonic stage 14, RNA in situ); (embryonic stage 13, RNA in situ); 2 more
- Qsox1: (embryonic stage 14, RNA in situ); (embryonic stage 16, RNA in situ); 2 more
- Rchy1: (embryonic stage 15, RNA in situ); (embryonic stage 14, RNA in situ); 2 more
- RFeSP: (embryonic stage 13, RNA in situ); (embryonic stage 15, RNA in situ); 2 more
- RhoGEF64C: (embryonic stage 16, RNA in situ); (embryonic stage 15, RNA in situ); 2 more
- RnrS: (embryonic stage 13, RNA in situ); (embryonic stage 15, RNA in situ); 2 more
- RpL3: (embryonic stage 15, RNA in situ); (embryonic stage 13, RNA in situ); 2 more
- schlank (schlank): (embryonic stage 15, immunohistochemistry) PMID:21907829; (embryonic stage 15, RNA in situ) PMID:21907829
- Sdc: (embryonic stage 16, RNA in situ); (embryonic stage 13, RNA in situ); 2 more
- shop: (embryonic stage 16, RNA in situ); (embryonic stage 14, RNA in situ); 2 more
- Sirt2: (embryonic stage 15, RNA in situ); (embryonic stage 14, RNA in situ); 2 more
- sit: (embryonic stage 14, RNA in situ); (embryonic stage 16, RNA in situ); 2 more
- Sox21b: (embryonic stage 15, RNA in situ); (embryonic stage 14, RNA in situ); 2 more
- Spn27A: (embryonic stage 14, RNA in situ); (embryonic stage 13, RNA in situ); 2 more
- St1 (Sulfotransferase 1): (embryonic stage 13, RNA in situ); (embryonic stage 15, RNA in situ); 2 more
- Tmhs: (embryonic stage 16, RNA in situ); (embryonic stage 13, RNA in situ); 2 more
- Toll-7: (embryonic stage 14, RNA in situ) PMID:12617819
- Tom40: (embryonic stage 16, RNA in situ); (embryonic stage 14, RNA in situ); 2 more
- Tom70: (embryonic stage 16, RNA in situ); (embryonic stage 13, RNA in situ); 2 more
- Tsf2: (embryonic stage 15, RNA in situ); (embryonic stage 13, RNA in situ); 2 more
- Tsp42Ee: (embryonic stage 13, RNA in situ); (embryonic stage 15, RNA in situ); 2 more
- Tsp74F (Tetraspanin 74F): (embryonic stage 15, RNA in situ); (embryonic stage 16, RNA in situ); 2 more
- uzip: (embryonic stage 14, RNA in situ); (embryonic stage 15, RNA in situ); 2 more
- Vha44: (embryonic stage 15, RNA in situ); (embryonic stage 16, RNA in situ); 2 more
- Vha55: (embryonic stage 15, RNA in situ); (embryonic stage 14, RNA in situ); 2 more
- VhaAC39-1: (embryonic stage 13, RNA in situ); (embryonic stage 15, RNA in situ); 2 more
- vvl: (embryonic stage 16, RNA in situ); (embryonic stage 14, RNA in situ); 2 more
- Wnt4: (embryonic stage 15, RNA in situ); (embryonic stage 14, RNA in situ); 2 more
- wrm1: (embryonic stage 13, RNA in situ); (embryonic stage 16, RNA in situ); 2 more
- wrm2 (wurmchen 2): (embryonic stage 14, RNA in situ); (embryonic stage 13, RNA in situ); 2 more
- wus: (embryonic stage 13, RNA in situ); (embryonic stage 16, RNA in situ); 2 more
- zfh2 (Zn finger homeodomain 2): (embryonic stage 13, RNA in situ); (embryonic stage 15, RNA in situ); 2 more

Structure: embryonic large intestine
Middle and long domain of the embryonic hindgut, posterior to the small intestine.
Identifier: FBbt:00005632
Parent terms: is a posterior ectoderm derivative; is a multicellular structure; part of embryonic hindgut
